# enlarged vestibular aqueduct syndrome

Organism: Homo sapiens
Source: GenCC gene-disease validity submissions

Shown not to apply (2):
- KCNJ10 (potassium inwardly rectifying channel subfamily J member 10): disputed evidence (autosomal dominant, ClinGen) PMID:15320950 PMID:17959752
- FOXI1 (forkhead box I1): disputed evidence (autosomal recessive, ClinGen) PMID:9843211 PMID:12642503

Identifier: MONDO:0023069
